Gene set: TACR1
Species: Homo sapiens
Database: Harmonizome dataset Pathway Commons Protein-Protein Interactions
Description: tachykinin receptor 1. This gene belongs to a gene family of tachykinin receptors. These tachykinin receptors are characterized by interactions with G proteins and contain seven hydrophobic transmembrane regions. This gene encodes the receptor for the tachykinin substance P, also referred to as neurokinin 1. The encoded protein is also involved in the mediation of phosphatidylinositol metabolism of substance P. [provided by RefSeq, Sep 2008] (NCBI Entrez Gene Database, 6869)
Link: http://www.ncbi.nlm.nih.gov/gene/6869
Set type: interacting protein
Association: protein-protein associations from low-throughput or high-throughput protein-protein interaction data
Measurement: association by data aggregation

Genes (5):
TAC3, GPRASP1, TAC4, TAC1, GRK5
